Organism: Homo sapiens
Source: Probes & Drugs

Targets (18):
- ABL1 (ABL proto-oncogene 1, non-receptor tyrosine kinase): biochemical pActivity 8.52
- BCR (BCR activator of RhoGEF and GTPase): biochemical pActivity 8.52
- BLK (BLK proto-oncogene, Src family tyrosine kinase): inhibitor; biochemical pActivity 9.0
- EGFR (epidermal growth factor receptor): biochemical pActivity 5.28
- ERBB2 (erb-b2 receptor tyrosine kinase 2): biochemical pActivity 5.79
- FGR (FGR proto-oncogene, Src family tyrosine kinase): inhibitor; biochemical pActivity 9.0
- FYN (FYN proto-oncogene, Src family tyrosine kinase): inhibitor; biochemical pActivity 9.0
- HCK (HCK proto-oncogene, Src family tyrosine kinase): inhibitor; biochemical pActivity 8.7
- JAK3 (Janus kinase 3): inhibitor; biochemical pActivity 8.22
- KIT (KIT proto-oncogene, receptor tyrosine kinase): biochemical pActivity 8.3
- LCK (LCK proto-oncogene, Src family tyrosine kinase): inhibitor; biochemical pActivity 9.0
- LYN (LYN proto-oncogene, Src family tyrosine kinase): biochemical pActivity 8.4
- MAPK11 (mitogen-activated protein kinase 11): biochemical pActivity 6.7
- MAPK12 (mitogen-activated protein kinase 12): biochemical pActivity 6.7
- MAPK13 (mitogen-activated protein kinase 13): biochemical pActivity 6.7
- MAPK14 (mitogen-activated protein kinase 14): biochemical pActivity 6.7
- SRC (SRC proto-oncogene, non-receptor tyrosine kinase): inhibitor; biochemical pActivity 9.0
- YES1 (YES proto-oncogene 1, Src family tyrosine kinase): biochemical pActivity 9.0

Compound: PMID15546730C2
